pulmonary neuroendocrine tumor
Caenorhabditis elegans, Alliance of Genome Resources disease annotations

Identifier: DOID:5410
Parent terms: is a lung cancer
Evidence codes: IEA electronic annotation

Associated genes (2):
- rnst-2 (Ribonuclease T2 protein rnst-2): marker via orthology, IEA based on RNASET2 (Hsa)
- rsp-4 (putative splicing factor, arginine/serine-rich 4): marker via orthology, IEA based on SRSF2 (Hsa)
